late endosome to Golgi transport
Saccharomyces cerevisiae S288C, Gene Ontology annotations

The directed movement of substances from late endosomes to the Golgi.

Identifier: GO:0034499
Synonyms: prevacuolar endosome to Golgi transport; PVE to Golgi transport
Parent terms: is a retrograde transport, endosome to Golgi; is a Golgi vesicle transport
Aspect: biological process
Evidence codes: IBA biological aspect of ancestor; IMP mutant phenotype

Genes annotated directly (1):
- SNX3 (Snx3p): involved in, IMP PMID:12554655; IBA
